Gene set: Pigmentation Disorders
Species: Homo sapiens
Database: Harmonizome dataset CTD Gene-Disease Associations
Link: http://ctdbase.org/detail.go?type=disease&acc=MESH:D010859
Set type: disease
Association: gene-disease associations by manual literature curation
Measurement: association by literature curation

Genes (34):
KRT14, MITF, MASP1, COLEC11, ASIP, MPV17, SNCA, BAX, TENM3, APOA4, PSMD11, CASP3, ZNF197, ATP5PD, CCS, PSMC3, TXN, GRPEL1, ATP6V1A, PSMD1, TXNL1, SPATA17, ACTG2, CYCS, GLUD1,
ERP29, BCL2, TTBK2, CLCN6, HSPD1, BTF3L4, STOML2, SBF1, FASTKD5
